MAFK (MAF bZIP transcription factor K)
Homo sapiens, ChEA3 tissue library, skin

Content: genes co-expressed with the factor in samples of this tissue

Co-expressed genes (300):
DAPK3, PPP1R12C, ANAPC2, PNPLA2, REXO1, FURIN, ZNF316, RAB35, FSCN2, AP5Z1, FZR1, TMEM259, GNA11, PPP1R9B, PPP2R5B, MAPKAPK2, PIEZO1, SLC25A25, SBNO2, OGFR, MIB2, SLC38A10, ATXN7L3, PLEKHM2, EVI5L,
INF2, NIBAN2, PFKL, HGS, SH3BP5L, CEP170B, TAOK2, MAP7D1, SBF1, AP2A1, EHD1, LEMD2, KCTD5, PLXNB2, CHMP4B, DNAJC5, ABHD17A, PPP6R1, MAP1LC3A, KIFC3, MAFG, TSC22D4, FBRS, RELA, GNB2,
CENPB, PHRF1, SUN2, CCDC9, GJD3, STARD3, ZNF865, SDF4, VPS37C, SRC, RAB5C, TICAM1, GIPC1, RRBP1, STK11, CDC37, CNOT12, SCYL1, TBC1D9B, EHBP1L1, MEF2D, BCAR1, TOM1L2, MAP2K2, TNRC18,
KIF1C, FKBP8, YKT6, NFKB2, SPATA2L, TLE5, KLF16, ZNF653, DAB2IP, CD151, SCAF1, CDC42EP1, ARL8A, TP53I13, OGDH, UPF1, UBXN6, USP20, HSF1, CDC34, PKD1, EML3, CORO1B, CIC, CHMP1A,
SIN3B, MAPRE3, RNH1, MGAT1, ARHGEF2, DVL1, DUSP8, ZNF787, AKT1, VASP, SH3GLB2, STRN4, ACADVL, CTDP1, CDC42BPB, MPRIP, CAPN15, PIM3, LZTS2, ITPKC, MGAT4B, PITPNM1, RAI1, NUCB1, KCTD11,
PPP1R18, KLHL21, ATG2A, P4HB, TMEM250, ZSWIM8, ORMDL3, FBXW5, ARHGDIA, NELFB, KDM6B, ZNF598, CACTIN, NR1H2, SLC4A2, AKT1S1, UBALD1, GPC1, ERF, SLC66A2, TMEM184B, DOHH, PEA15, DNM2, SLC12A4,
NCOR2, NPEPL1, RP11-958N24.1, RAB1B, TOLLIP, CEBPB, TNFRSF12A, CTDSP1, HDAC5, WDTC1, ARHGAP23, PPP6R2, CLPTM1, PWWP2B, UBE2J2, TBC1D10A, MTCH1, ARHGEF18, GAK, CLIP2, RELB, LMF2, ZFAND3, CSNK1G2, DMPK,
RP11-1212A22.1, PKD1P1, RCC1L, IRF2BP1, RAB11FIP3, TOM1, TNK2, TFE3, OSBPL5, MAP2K3, DRAP1, ARFGAP1, RIC8A, SCX, BMP1, GMEB2, BCL9L, ADAT3, CHPF2, TPD52L2, DLGAP4, RBM42, ZDHHC5, IL17RC, TPRA1,
DNAJB2, RARA, LRP10, MED15, STAT6, RALY, RAB11FIP5, OTUD5, CHPF, MINK1, GNL1, PHETA1, FAAP100, TNIP1, ZDHHC18, UBTD1, ZER1, SLC52A2, HSPG2, PINK1, SLC39A13, MIGA2, GRK2, MARK4, AP2A2,
NAPA, STUB1, MBD3, ZNF205, WIZ, QSOX1, KMT2B, CLASRP, CUEDC1, MYO1C, AXIN1, USP35, PNPLA6, BSDC1, STX5, CSNK1D, ABHD8, SORBS3, SH3GL1, OS9, RAB43, LAMB2, ABHD16B, DLST, GNAI2,
ZNF777, PXDC1, SCRIB, ULK1, NECTIN2, LMNA, MICALL2, KDM5C, SUPT6H, USF2, SLC16A3, COL16A1, ZC3H3, ZFPM1, CLUH, ZBTB22, ESRRA, ZC3H7B, SNRNP70, SMURF1, JUNB, TRABD, GPSM1, MLLT1, CHD3,
ARMC5, DNAJB1, MAF1, SEC16A, METRNL, COPE, RABL6, FHIP2B, ZDHHC1, FLII, TGFB1, PIP5K1C, ABCA2, KLC2, ADCY6, INTS1, LAMP1, ARAP1, SUPT5H, AKAP17A, TEPSIN, PTPN23, CSRNP1, NDST1, AGPAT2
